ZNF644 (zinc finger protein 644)
Homo sapiens, ChEA3 tissue library, innate immunity

Content: genes co-expressed with the factor in samples of this tissue

Co-expressed genes (300):
ARID4B KIDINS220 ZRANB1 UBE3A AKAP9 ZMYM2 ARHGAP12 JMY FUBP1 DYRK1A EIF4A2 KAT6A APPBP2 CANX ATF7IP DDX6 ZMYM4 NKAPD1 SLMAP RPRD1A SMC3 SRSF10 PHF20L1 MIB1 FUBP3
ZNF638 ZDBF2 HNRNPH1 WDR19 KMT5B ESF1 TNKS ERCC6L2 KMT2A TNRC6C RSF1 FXR1 UBFD1 NF1 PREPL BDP1 SET GOLGB1 FBXO3 PUM1 APC KDM5B SLC6A15 USP31 PTBP2
PPIL4 TPR ANKRD13C RBM24 PPIG ZNF148 ZNF300 HNRNPH3 SREK1 UBR5 NSD3 RABGAP1 FAM168B NUCLEOLIN TAOK1 ZNF322 UBXN7 TP53BP1 SCAF8 ARMH4 SERINC1 ATRX YLPM1 USP47 EPHA4
PNN SH3BGRL2 RSRC2 CNOT6 MATR3 WDR47 RNMT TBL1XR1 BOD1L1 MATCAP2 CLASP1 OGA ALS2 CCDC43 PRKCI DHX36 ERBIN FER ZNF292 SLC8A2 BPTF CCDC181 SETD2 TNRC6A ARHGAP5
RSBN1 ELAVL3 CSPP1 LUC7L2 G3BP2 SMC5 ZMYND11 SOCS7 RFC1 MEX3B RCBTB1 SMAD5 FRS2 KDM3B KAT6B LRRC58 SCN8A HNRNPDL ZNF770 SENP6 ALKBH8 SLC12A2 TRA2A LSM14A OBI1
UPF2 SEC63 PHIP SAMD8 AXIN2 TRMT11 YES1 KIF5B TCEAL7 ANKRD26 YTHDC1 EIF3A PPP2R5E IRS1 WASF1 ZNRF3 RABEP1 FBXW7 PPP4R3A TTBK2 CC2D2A UNC119B CDR1 METAP2 CAPN7
PUM2 LRP6 ANKRD12 SLTM TRIM37 TM9SF3 HAUS6 HSPA12A HBS1L ZNF518B MINDY2 CSDE1 MBTD1 IRX5 ASH1L NEK1 CADM2 SUCO SERBP1 MEX3C HLTF PCNX4 SEPTIN7 ZNF260 PARD3
GKAP1 CEP97 ZNF711 FAM184A FBXO11 ZNF12 RCOR3 ZNF558 YAP1 PCDHA11 AASS CUL4B SETBP1 CUL5 CDC42BPA EN2 LRCH2 SLC25A36 CEP290 NPM1 KDM3A DTNA PYGO1 HELZ GSK3B
IFT54 FRMD3 PCDH17 LMTK2 STAU2 PPFIA3 ZNF532 TSC22D2 HSF2 MTX3 MLF1 RAB22A PTPN11 CLASP2 ARPP19 DENND5B DYNC2H1 ERC1 AC019097.7 ROCK2 NUCKS1 UBN2 TARDBP GPAM TOX3
TMEM170A TEAD1 DHX40 KCNT2 IPMK SFPQ DDHD2 ARHGAP39 NEK11 SACS SPAST JAM3 NFYB ZC3H6 BRD10 ZC3H13 PRPF38A ATAD1 CASD1 CDK5R1 NUDT3 ZFYVE9 HNRNPA2B1 FAM199X MAGI2
PPP1R3F PCDHA12 LATS1 LCA5 OTUD3 TRPC1 PHF3 RUFY3 PRKAA2 SENP2 EFNA3 RAI2 GPSM2 VMA21 NAP1L1 GREB1L ANKRD17 PJA2 KCTD3 SOCS5 RFX3 ZKSCAN1 RIMKLB TSPYL4 LIPG
TASOR GPRASP2 SLC30A9 MAN1A2 HACE1 TOP2B KCTD8 YWHAE CKAP5 CSNK2A1 HDAC2 ILDR2 TCF20 GLI3 FAT4 ARGLU1 DYNC1LI2 TMEM64 FAM169A CDKL2 ZNF536 SOCS4 GOLGA4 TBCEL ADGRV1
